Organism: Homo sapiens
Source: miEAA, NPInter precursor

microRNAs (2):
- hsa-mir-148b
- hsa-mir-320a

microRNA set: PLS3
